# UUUUCAA

Organism: Gallus gallus
Source: miEAA, miRBase Seed family mature

microRNAs (1):
gga-miR-7438-5p
